MV-4-11
Homo sapiens, Harmonizome dataset Klijn et al., Nat. Biotechnol., 2015 Cell Line Gene Expression Profiles

Human acute myelocytic leukemia cell line. (BRENDA Tissue and Enzyme Source Ontology, BTO_0004479)

Set type: cell line
Association: gene-cell line associations by differential expression of gene across cell lines
Measurement: gene expression by RNA-seq

High expression (1641):
ITGAL, ZBTB33, PARP8, LOC100506713, WHAMMP1, NKAPP1, SLC44A1, PIWIL4, PTEN, MARCHF7, EXOC3, PHF10, TLDC2, CCT8, NLRC4, ZNF575, RHOA, LENG9, TTLL1, C6orf120, ABHD15, ZFR, LOC643072, ALOX12, WHAMMP3,
RNF41, MTO1, FP6628, MYO1F, SAMHD1, ST3GAL3, SATB1, GRIP1, TENT2, MSRA, PABPC1, FTCDNL1, MORC2-AS1, ARHGAP44, ADGRA2, STXBP2, SUSD1, USP4, CCPG1, PAN3, TRAPPC5, LTC4S, TMEM121B, CFP, OSCAR,
CAT, C1orf162, SNORA73B, CD101, CARD8, NMI, ADGRE5, CFAP119, GMIP, MKNK1, DNAAF4-CCPG1, LRRC8C, MYO1G, DENND10, FAM78A, DENND10P1, C2orf42, BAZ2B, VRK3, IGFLR1, CARD9, NSMAF, ATP6AP1L, PGLS, SUGP1,
HAUS4, TTC28, PTPN6, MCMBP, RANBP9, PIGB, DRC8, FAM32A, SCARNA10, RNH1, PITX1, THG1L, KLHDC1, AFG1L, ZNF274, NAGA, ZNF766, OSGEP, DCTN4, CEBPG, APEX1, MTRNR2L1, ZNF333, NKD2, ORAI3,
PIKFYVE, CCDC13, CCDC22, ZNF506, CFD, STAR, PPP1R27, MAN2B1, HOOK3, RPPH1, NDST2, GIPR, DNAJC7, LOC100506476, SNORA73A, ACTR2, TRPM2, RPL13A, BCKDHA, GCSHP3, CD4, MAU2, SLC4A5, RN7SK, NPIPA1,
LOC100506679, STAG3L3, LACC1, ZNF93, TRIM35, FES, RAB4B, SLC66A1, MT1F, MACROH2A1, LOC100506114, GTF2F1, FCER1G, ARMH1, ZNF85, SMIM3, B9D2, RMRP, DCLRE1C, DENND3, ZNF230, RILPL2, UBA52, CCDC159, CCZ1,
JUND, WAS, RINL, PDE3B, PABPC3, PHLPP1, KCTD18, PXK, CNTRL, RUNX1, CEP20, GRB2, JMJD1C-AS1, CIRSR, VASP, CARD8-AS1, OPN3, MAST3, CYRIB, TNFAIP8L2-SCNM1, ZNF137P, GMFG, PLPPR3, ANP32B, ZNF77,
TRAPPC11, ARHGEF3, FBXL20, KIAA0930, HPD, LARS1, LONP1, MBNL1, THAP1, NPIPB4, IRF2BP2, FNTA, ZNF524, STAG3L2, CATSPER3, HCST, SMYD3, RFXANK, ZNF490, CSF1R, WASH2P, KMO, TCEA1, B3GNT7, FAM228B,
CIDEB, GPR108, SLC2A5, RNF170, GPCPD1, RPL13AP5, PRMT7, RPS19, RPL18, SYF2, BAHCC1, NIPSNAP3A, ZMYM6, H1-4, SCNM1, IRAK4, MOB3A, TAOK3, GDI2, N4BP2L2-IT2, CDT1, PBX3, OXA1L, EXOSC5, CHFR,
RPL15, IL17RA, KDM2B, SKP1P2, PDE7A, RAB3D, PDZD7, LOC729088, VN1R1, MKNK1-AS1, TOR2A, RSPO1, RPS6KA1, NPIPB11, TEX30, FUT4, ZNF189, ZNF516, INAFM2, ACTMAP, FRAT1, EEF1G, AKR7A2, SCIMP, LOC100130950,
LOC407835, MTMR14, CCNDBP1, RAD9B, APOBR, PLCB2, USP50, PLD6, PLAC8L1, ZNF671, WDSUB1, TRAF3IP3, CMPK1, PACC1, MATK, LOC283038, NUCB2, PCYOX1L, RASSF1, PYCARD, PPP3CB, RNU2-1, TMEM170B, MYB, GHRLOS,
TOP2B, RPL7, RNU2-2, GHRL, IFITM2, ATXN3, HVCN1, APOL4, PTPN18, SNW1, EIF3L, ETV6, ATG13, IRF5, ATE1OSP, ZNF438, PLPPR2, PAG1, USE1, CALCOCO2, SIRPB2, LAMB2P1, EIF1B, HSD17B11, TTN-AS1,
GRAMD4, CIMAP1B, SLC39A9, NUDT19, NKIRAS2, AMY2B, AK2, RAP1GDS1, ERMAP, RGS10, ACRBP, LOC649330, ARHGAP45, LRRC8D, DUSP7, GFI1, UTP6, ZNF225, EIF3D, ITGAX, VSIR, UBE2W, MT-TN, NUDT7, ITGB2,
SLC75A1, FCHO1, SLC2A9, LAT2, CTSW, TOP1MT, NBR2, MYPOP, SEC63, LOC81691, RNF166, LENG1, OCEL1, PSMG2, CCZ1B, ZFAND2B, UBXN8, RNF138, HNRNPCL1, CCDC73, HDDC3, CHURC1, NOP53, FLJ37035, RBM3,
ABRAXAS2, CCDC146, FOXP3, PPP1R7, LYST, PYCARD-AS1, MRPL18, NOXRED1, DENND1C, LILRB3, ZNF34, LRTM3, R3HCC1, HNRNPA3P1, PMS2P2, WDR83, PIH1D1, ZNF700, EMILIN2, CNPY3, MLST8, MEIS1, ELL, ZNF177, ZNF557,
CGAS, CHMP4A, RAC2, MFSD1, ZCWPW2, SLC39A3, PTGER4, LOC286437, SNX32, EIF3M, CLASRP, TADA2A, RBKS, SCARNA13, SNRPA, EMP3, WDR83OS, BABAM2, RREB1, ELF1, RSL1D1, EIF3H, LRIF1, ERCC1, WASH7P,
RPL10A, LOC100379224, LOC648771, ERP29, CEBPA, RPS11, RASGRP4, SNORD15B, SNHG6, RHBDL3, RFLNB, PREB, NCKAP1L, PCM1, PLB1, H4C3, EAF2, LOC100131655, PRKCD, SNORD97, MCMDC2, HNRNPLL, RACK1, ELP3, TMEM116,
QTGAL, MIR939, WDR41, CDKN2D, ARPC3, ABHD1, TNFSF12-TNFSF13, FLRT1, MT-TF, ZNF224, ATF5, TPP1, ZNF555, SYNE3, FBXO6, SGF29, KDM4A-AS1, MGST2, EIF3J, GIN1, NHLRC4, LARP7, TNFSF13B, NPIPA3, RPS29,
LRCH4, DRAM2, LGALS9, ZNF404, PGPEP1, MMP25, PIERCE2, TKTL1, ZNF146, PTBP3, ASMTL-AS1, SUZ12P1, RGS19, DDX49, PAN3-AS1, EIF3E, EIF1B-AS1, VAMP8, SH3KBP1, HSP90AA4P, RPL26, ARID4A, AKNA, IL10RB, PPM1N,
SLC38A9, IDI2, DACT3, CHSY1, ANP32AP1, U2AF1L4, WASHC1, RPS23, EEF1A1, MSS51, FRG1, AP1S2, ADM2, F8, TUBA8, LSM8, DAZAP2, CCAR1, GRIN2D, TAF10, SNRK, KLLN, SWSAP1, SETDB2, SYT2,
TPK1, LOC100506730, HIGD1B, MXI1, ADCY7, TMPRSS9, HERC2P9, BLOC1S3, HIC1, INTS10, PSMA3-AS1, IFNAR2, RHOG, PHKG2, VIPAS39, GCNA, ZNF117, ABRAXAS1, SPATA1, ZNF430, RPL28, GPX1, USP6, RPL30, SF3A2,
CARF, TRIR, RARA, EIF2S2, PCP2, ARRB2, ZNF350, SARAF, VPS26B, ZCWPW1, SATB2, MRPL1, LOC100288152, PIM1, NACA, SERPINF1, PILRA, STX8, GAB3, MFNG, HYAL3, RAB37, WARS1, ASMTL, TGFBR3L,
LRRC37BP1, SAXO4, DNAAF9, EIF4EBP1, CCNB1IP1, DOK3, DMAC2, ARHGAP9, H2BC6, MCPH1, ADCY4, TMEM69, USP48, IKZF4, GPSM3, TRPV1, CLTCL1, ACSBG2, ZNF383, MAX, MDS2, HNRNPC, ADPGK, TRPM4, IK,
LEPROTL1, TTN, ALDH1L2, PPIL3, STAC3, SERPINB8, TBL2, MIR4751, NAIP, TNFSF13, C16orf86, MTHFD1L, RSL24D1, PIK3AP1, MIR4707, C9orf72, ZNF627, SLA2, ATF4, HNRNPU, MARF1, LOC100130856, POPDC2, ANKRD27, CISH,
MAP2K2, DRC2, PIK3CD, PLEKHF1, VPS28, ERMARD, ADPRM, CCDC106, MEF2D, FRAT2, LETMD1, TP53RK, WAPL, PUS1, LRRC27, ZNF266, SOWAHD, ZBTB48, LOC100507419, SCARNA2, TRIM4, ERCC5, EPOR, SMAP2, MTRNR2L2,
SPTLC2, TK2, STK11, ZNF561, C8orf44-SGK3, AIMP1, SPHAR, NSF, SNORD10, LOC100506014, ZNF763, ASH2L, NPIPA2, FAM107B, GAB2, LINC00926, RPL23A, SLC35E2A, LSM14A, MTRNR2L8, CPSF3, OSBPL5, ITPR1, DLX1, TMEM91,
BAX, ZNF25, SNHG32, PPP6R1, PMS2P5, CNOT8, USP15, AKAP8, LOC400590, BIVM-ERCC5, LIAS, MICAL1, DGKZ, IL10RB-DT, ZFP14, CAMTA2, ZNF169, SEMA4A, RPL22, CORO1A, GHDC, RAB24, HDHD2, OAZ1, PSMB10,
VMA22, SNORA31, DENND6B, ZNF546, CCDC88B, ARL8B, LOC100507501, C10orf143, MIS18BP1, UBXN1, KXD1, C1orf54, EIF3K, TRIQK, RPS9, SMIM26, EXOSC8, CYBC1, CZIB, UGCG, URI1, RNPC3, MAP2K5, MRPS18C, MT-TA,
EEF2, TNFSF9, CEP63, ZNF20, H4C5, NUDT5, TFPT, H2AC12, CSGALNACT2, ZNF473, GABPB1-IT1, SGK3, H3C2, HCLS1, PARL, HELQ, RPL36, NUDT18, MSN, R3HDM4, ZNF559-ZNF177, METTL25, AGO4, CHST11, YJU2B,
ARPC4, UPB1, DPYSL2, SHOX2, ARHGEF6, MICU2, MYCBP, RNASET2, PTK2B, MT-TV, CEP120, INSR, GJA9-MYCBP, MRE11, ZNF814, C8orf44, SIPA1, BORCS7, LOC100289495, SACM1L, RPS10P7, MED13L, CCDC61, ZNF100, ANP32A-IT1,
RPS24, ZNF718, ELAC1, ZNF296, PRPF19, TPP2, GPR160, IL4I1, MLH1, SCAND2P, ECH1, PRMT2IP, PDCD2, LOC100506844, COPE, PHF7, ATP6V1B2, LOC283788, DOCK11, SLC27A1, NAP1L1, BNIP2, CENPBD2P, WNT10B, EIF4EBP3,
PPIP5K1, NFATC3, SOS2, QARS, SLC11A1, ZFAND1, ORMDL1, LINC00852, ASF1A, INTS6L, NPIPA5, DORIP1, TSNARE1, PRO0611, SMG9, MIR4761, INPP5B, CD37, FBXO25, VLDLR, SFXN4, LDLRAD4, FAM86B3P, DNAH1, PEX6,
ZNF564, ZNF888, KIF17, DEF6, DDX39A, CD72, ARPC4-TTLL3, SNX17, RNASEH2B, MRPL54, FIG4, CFAP184, EIF1, RNA28S5, FOXN3, P4HB, TP53I13, ZNF264, TYMP, TMCC1-DT, MMAA, GNL2, NICN1, LOC100507412, PKD1P1,
P2RX4, LOC100505991, RPS16, NUP62, INO80B, PSPC1, ANAPC16, RNF113A, YJU2, USP3-AS1, ZFP69, NAAA, SLTM, XPOT, UBXN2B, BMF, LAPTM5, ATG16L2, BCL2, GARS1, TRIM66, MIR4271, N4BP2L2, PLAC8, SMDT1,
GLUD1, NACA4P, MAN2A2, DBIL5P, RPAP2, COMT, DPY19L3, ERI2, RMND1, CARS1, KCNAB2, ZNF585B, MGAT2, EIF3A, NIPSNAP3B, CLCN4, LYN, PKDREJ, NT5C2, GPBP1L1, CCDC59, EEF1AKMT1, LOC100287042, TBC1D3, LOC100287015,
PARP11, SLC15A2, HCG11, LOC100293704, ARHGAP4, ZMYND12, MSH5, KRCC1, TARBP1, ZCCHC7, CEP57, ZSCAN5A, DCAF13P3, ASS1, FBXO4, TBX6, RPL4, MSH4, NACA2, KLF13, TMBIM4, TMEM219, LAT, ZNF227, ZNF773,
DYM, RPL19P12, CCT6B, SMG1P7, SNORA75, GNA15, SNHG8, CPQ, ZNF277, MRPL33, PROCA1, POLR1D, ANP32CP, FERRY3, LIMD2, BTF3L4, ZNF518A, TRABD, PTDSS1, ALKBH3, PTP4A3, PTPN7, C5, CEP19, REEP4,
RFX2, TFCP2, SH3BGRL3, PDS5A, ZNF253, MYBPC3, SURF1, TDP1, PCSK4, MIR4712, INPP5A, BOLA2B, SIRT2, CLPP, ARHGAP17, TBX1, UBA7, NIFK-AS1, FAM216A, LYL1, ZFP36L2, RAB27A, BORCS6, NHEJ1, CCDC18,
DNAAF3, COL9A2, DBNL, ZNF317, YARS1, CDK13, ANKLE1, CLNS1A, CDKL1, ZNF816, RPL3, C19orf38, ANP32A, CPEB2, ZNF565, ZNG1A, RELT, DEMA1, APH1B, RUNX2, SIRPA, ZBTB34, PRIM1, H3P6, CERS5,
TIMM9, LOC100129924, RBL2, RPL11, ZNF784, TAPT1-AS1, FPGT, ZNF850, AP1M1, RPL18A, SNORD98, ATP5MC2, MRPL42P5, AIFM3, ACSL1, SEPHS2, FKBP8, AP4E1, APOC1, MSH5-SAPCD1, DTWD1, FRY, EMID1, RPS28, CCDC97,
COX7A2L, ARHGDIB, CD99P1, PKN1, SNAI3, MAPKAPK3, RASSF4, MAZ, JAK2, PRG4, ERICH1, IL1RAP, TVP23A, STK32C, MIR497HG, C2, TUBE1, N4BP2, VDAC3, LOC390937, EPCIP-AS1, HARBI1, PPP2R3C, AARS1, ITGA2B,
GTPBP2, DOCK10, RPL36AL, LCP1, SIGLEC10, MID1IP1, HERC2P10, FMNL1, ATP8B3, COMMD8, PTER, EIF2A, EIF2S3, MATN1-AS1, SLC25A19, SNORA23, RNASEL, SNORA72, NFATC1, LZTFL1, MND1, SPATA7, PCK2, ARMH3, FLT3LG,
PKD1L3, ZFAS1, DOK1, C3orf62, YEATS4, PNRC2, TNFRSF1B, RPL29, CDK19, MORC3, STK11IP, ZNF180, TRIB3, SYMPK, FAM204A, KIZ, SNHG29, LSM1, CCDC174, RBM22, ZNF613, MRPL34, LY6G5C, CLDND2, ZNF566,
GNRH1, LOC283693, RNF122, BORCS8, UBE2MP1, DELE1, WAC-AS1, NR1H2, IARS1, OPRL1, LOC100506472, SLIRP-OT1, TLE3, SRGAP2, N4BP2L1, SNURF, SNORA48, MEF2B, ZNF480, GIT2, SHKBP1, POGLUT1, PJVK, ARL13A, R3HDM2,
RPS6, ALKBH7, FGD3, SNRPN, UHRF2, BORCS8-MEF2B, SLC43A1, SAP25, LINC00662, NFKBIL1, PPP4R3B, ZNF396, ITGAM, MIIP, TRA2B, NUBP1, ZBTB14, PITPNC1, MIR4750, OLA1, PPP3R1, RESF1, PRDM12, SSR1, IKBKE-AS1,
ZNF84, PPP3CA-DT, ZNF16, RNF167, KANSL1-AS1, TTC17, RELL2, EIF3G, FBXL12, MED25, UPK3BL1, SLC25A6, ZNF846, LTB4R2, GON7, LRPAP1, SUMO1P3, MTHFD2, NR2C2AP, RPA2, TMEM102, MTIF2, OSTF1, BABAM2-AS1, SMNDC1,
RHBDD1, RPL32, TRIM22, ARHGAP11A, MYH3, CAPZA1, BBIP1, ZNF875, TASOR, SIAH2, CCDC28A, PCGF6, TMEM161A, WDR38, NFE2, FLJ44635, ZNF217, ABHD14B, ARHGAP26, NRL, TCIRG1, TEC, EPB41L4A-AS1, HDAC10, LOC100287329,
COX19, PYM1, PEX16, TCTA, BATF3, MYO15B, SRPK3, ATP23, ABHD14A, NAPA, H2BC18, RUMY2, DHPS, FEM1A, COMMD7, ATRN, ZNF283, IDH1-AS1, MRPL45P2, RNASEK-C17orf49, LYRM7, NAT1, DCP2, ZMYM5, GJD3,
CEPT1, MED30, RPS20, IDUA, SRSF5, NDUFA13, THOC7, EBLN2, VRK1, TGFB1, TMOD4, ARPC2, GRK6, SVBP, TYK2, ERP44, C1QL3, PGD, KCTD5, EXOSC1, WDR37, ABR, AKAP8L, PPIEL, CDIP1,
UQCRHL, AKAP17A, SYCE2, PLPBP, DEPDC4, FCHSD2, ARRB1, LOC653160, ZNF155, COPS3, TOMM20L, PIGX, CEBPZOS, FERMT3, FAM53B, LOC643387, VASH1, LOC100506548, PIPOX, DMAC2L, SNORD32A, PHGDH, TSSK6, LAMTOR2, SCARNA16,
PSPN, CTDNEP1, NPRL2, HDAC5, NLRC3, FAM117A, SOCS2, COPS5, C8G, SMIM19, TSC22D3, TAF1D, TTC39B, CYP20A1, CDNF, MED18, SCLT1, KIRREL2, KBTBD8, ZNF493, SARS2, FYRD1, RGS9BP, C6orf62, NKAPD1,
COXFA4L2, HDGFL2, CCDC66, VPS35L, CORO7, RMDN1, TMEM266, PAK2, HERPUD1, AGPAT5, ZNF222, PLCG2, LOC100652894, BAG4, TRAPPC6A, ANKMY1, RASA4CP, HEATR3, SLC1A4, SH3BP2, LOC100508408, RPS13, HEBP2, MIA-RAB4B, BRD3,
LOC729162, LOC286367, PHF11, CNOT10, MT-TL1, MTIF3, CMTM3, CCDC7, NAPSA, LOC100505716, NDUFV3, IKBKB, GPX4, PRR14, SNHG7, STING1, CIRBP, ZNF581, RPL23P8, PRSS36, NLRP9, FPGT-TNNI3K, SNORD35B, DCAF12, VPS37A,
ZNF547, CLEC2D, EIF5B, LOC284023, ANKRD24, ME2, MT-TT, EPC2, PIGP, PSAT1, ITGB7, ASPHD2, GANC, SSBP4, CMC1, RHOT1, UBP1, LEO1, H2BC7, APOLD1, MMP19, MBTD1, IQCB1, IFITM1, ARID3A,
RGS14, SELPLG, ZNF799, ZNF181, SPG11, ATP13A1, THEMIS2, ZNF132, MAK16, ZNF211, NUDT14, LRRC34, SLC66A2, NR4A2, NIFK, B3GALT6, RBM17, EFCAB13, PTPN9, AP5B1, RABL2A, FNBP1, GTF2B, TOMM20, PSME3IP1,
CNOT6L, GK, ERLIN2, C1RL, DNAJC17, MR1, PPP1R9B, CASS4, PNPLA6, EPS15L1, SFT2D1, SCARNA9, CD302, BRAP, NOCT, MRTFA, ZNF44, RASA3, RIN3, ACAP1, ANKRD42, SH2D3C, MTRES1, EML2-AS1, YAF2,
TAF1, TATDN1, ZFAND3, TXN2, ASB8, USP16, FOXP1, RPL5, SUPT20H, NIPAL2, PPP6C, TMEM260, EIF3F, DGLUCY, RNASEK, ZNF75D, PYGL, POU2F2, ZNF780B, TUBGCP3, PABPC4, RAB4B-EGLN2, DET1, EML3, RPS8,
C19orf48P, USP3, CDC37, MYOM1, CCNI, EXOC3-AS1, ZNF461, CCDC30, DARS1, SNX2, GLRX2, SIRT6, NOA1, EIF4B, LINC01963, FOXJ3, LOC730257, TXNL1, ZNF701, ZNF580, LOC100507316, DLEC1, ESYT2, ZNF865, TMEM109,
UNC93B1, IQCN, ABCA7, TNFRSF10A-DT, GOLGA7, ETFRF1, CEP95, PIP5K1C, HINT2, PNLDC1, ARFGAP3, MUM1, SPIN4, ATP6V1G2, MRAS, CWC25, RWDD2B, RAD23A, CMA1, COQ2, FAH, SNHG1, C19orf73, SNORD14B, RABGGTA,
SUN2, SEPSECS, MAN1C1, NSRP1, TTC38, ADCY9, NOD1, MLXIPL, STAB1, SENP6, RNU7-1, NDUFS2, PABPN1, B3GNT2, RCBTB2, SF3A3, SLC24A1, CDC42SE2, ADSS1, VMAC, TPT1, SCO2, PDCD7, KLRA1P, MGC16275,
CIMIP7, PGGHG, VESTAR, BACC1, UBA2, SLC45A4, KRI1, LSM7, STAT2, MEIOB, PREX1, FTH1P3, POP4, LOC440434, RNF139, SLC9A3, SNN, EDEM1, IGBP1, MLLT10, ZNF267, LOC284837, AZIN1, CDK2AP2, AFTPH,
MIR1244-2, GALK1, TFAP2E, LRRC23, MIR4658, USP31, LINC00339, FAM193A, VAPA, KLHL8, SPDYE3, TBC1D15, ARRDC2, MIR3654, NRM, PSEN1, DNM1P35, TMEM53, BST1, CHADL, SPMIP4, SAMD13, NCKIPSD, RTCA, ZNF416,
IGF2BP2, ZNF385A, HEMK1, CATSPER1, RPF1, SMARCD2, CORO7-PAM16, CNOT7, BCL2L2-PABPN1, RPS5, TDRD3, IRF3, TTI2, MRPL45, CCER2, RABIF, ATF6B, ANKS1B, TIAL1, MIF4GD, SEMA4D, RPS15AP10, COLGALT1, SIGIRR, DNAJC21,
TOB2P1, MDM4, PIP4K2A, TSPOAP1-AS1, CSK, ZNF160, RMDN2, RPL38, TRIM65, TIPE1, PTPRE, TMEM258, INTS6-AS1, BLTP3B, AZI2, APAF1, TSEN15, ALDH8A1, MKLN1-AS, CNTD1, RNF125, ISY1, LOC100128288, RBMX, ITIH4,
LOC143188, RNF5, BLOC1S5, GPR35, ZNF18, ZNF414, RCOR3, IFT74, PSD4, RBM6, ZNF22, ARHGEF1, MPG, POLR2J2, SNORA3A, TTC7A, ZNF302, CSTF3, TMEM143, H2AC17, PSTPIP1, ZNF221, GMPS, ELF2, SEPTIN6,
SNORA20, MIRLET7D, CWC27, TMC8, LMNB1, CATSPER2, INTS9, ABCC11, ZC3H3, RPS25, CCDC25, MIR1244-1, CTDP1, MT-TW, FTL, KLF16
